Bacterial Protein synthesis (Bact PROS)
Therapeutic Target Database, clinical trial target



Drugs by highest clinical status
Phase 2: BC-3781 intravenous (modulator); Sutezolid (modulator); Radezolid (inhibitor)
